Cancer cells, Immune system
Homo sapiens, ScType database

Tissue: Immune system

Expressed markers (6):
- ERBB2 (erb-b2 receptor tyrosine kinase 2)
- FOLH1 (folate hydrolase 1)
- KRT18 (keratin 18)
- CD44 (CD44 molecule (IN blood group))
- EPCAM (epithelial cell adhesion molecule)
- PROM1 (prominin 1)
